Set: Decreased Retina Rod Cell Number MP:0008453
Species: Mus musculus
Database: Enrichr library MGI Mammalian Phenotype Level 4 2024
Set type: genes associated with a phenotype
Resource: http://www.informatics.jax.org/

Genes (11):
Atoh7, Bbs2, Rho, Epor, Fos, Kcnv2, Mef2d, Prph2, Rorb, Rtbdn, Ubb
